guanylate cyclase complex, soluble
Caenorhabditis elegans, Gene Ontology annotations

Complex that possesses guanylate cyclase activity and is not bound to a membrane.

Identifier: GO:0008074
Parent terms: is a catalytic complex; part of cytosol
Aspect: cellular component
Evidence codes: IBA biological aspect of ancestor

Genes annotated directly: part of, IBA (7):
gcy-31, gcy-32, gcy-33, gcy-34, gcy-35, gcy-36, gcy-37
